# 8-hydroxy-dADP phosphatase activity

Organism: Macaca mulatta
Source: Gene Ontology annotations
Aspect: molecular function
Evidence codes: IEA electronic annotation

Catalysis of the reaction: 8-hydroxy-dADP + H2O = 8-hydroxy-dAMP + phosphate.

Genes annotated directly (1):
- NUDT18 (nudix hydrolase 18): enables, IEA

Identifier: GO:0044717
Parent terms: is a nucleoside diphosphate phosphatase activity
